Organism: Dictyostelium discoideum
Source: Gene Ontology annotations
Aspect: cellular component
Evidence codes: IBA biological aspect of ancestor

Genes annotated directly: is active in, IBA (6):
- agnD (argonaut-like protein)
- snrpG (LSM domain-containing protein)
- agnB (argonaut-like protein)
- agnE (argonaut-like protein)
- agnA (argonaut-like protein)
- agnC (argonaut-like protein)

GO term: P granule
A small cytoplasmic, non-membranous RNA/protein complex aggregate in the primordial germ cells of many higher eukaryotes.
Identifier: GO:0043186
Parent terms: is a cytoplasmic ribonucleoprotein granule; part of germ plasm
